microRNA set: TMEM101
Species: Homo sapiens
Database: miEAA, miRTarBase mature

microRNAs (38):
hsa-miR-10a-5p hsa-miR-10b-5p hsa-miR-125a-5p hsa-miR-125b-5p hsa-miR-134-5p hsa-miR-142-3p hsa-miR-146a-5p hsa-miR-146b-5p hsa-miR-20b-3p hsa-miR-218-5p hsa-miR-221-5p hsa-miR-302c-3p hsa-miR-3118 hsa-miR-3137 hsa-miR-3164 hsa-miR-3182 hsa-miR-320a-3p hsa-miR-331-3p hsa-miR-3686 hsa-miR-3934-3p hsa-miR-4251 hsa-miR-4319 hsa-miR-4324 hsa-miR-4473 hsa-miR-4501
hsa-miR-4720-5p hsa-miR-4799-3p hsa-miR-504-5p hsa-miR-512-3p hsa-miR-520f-3p hsa-miR-5588-5p hsa-miR-589-5p hsa-miR-6073 hsa-miR-617 hsa-miR-6505-3p hsa-miR-6820-3p hsa-miR-7153-5p hsa-miR-8073
